Organism: Homo sapiens
Source: Probes & Drugs

Targets (5):
- HTR2B (5-hydroxytryptamine receptor 2B): biochemical pActivity 7.39
- HTR2C (5-hydroxytryptamine receptor 2C): biochemical pActivity 5.98
- HTR3A (5-hydroxytryptamine receptor 3A): biochemical pActivity 6.15
- HTR4 (5-hydroxytryptamine receptor 4): biochemical pActivity 8.51; cellular pActivity 7.86
- HTR7 (5-hydroxytryptamine receptor 7): biochemical pActivity 6.42

Compound: PD085865
